ANK3 (Homo sapiens): relations recorded in MSigDB transcription factor motif sets

ANK3 has its expression controlled by CBFA2T2; CBFA2T3; ESRRA; ETV4; FOXO4; GATA1; HNF1A; JUN; LEF1; NR3C1; POU1F1; POU2F1; PTF1A; RUNX1; SOX5; SOX9; SRY; STAT5A; STAT5B; TCF3.